# Intellectual disability-peripheral neuropathy-corpus callosum abnormalities syndrome due to nudix hydrolase 2 deficiency

Organism: Homo sapiens
Source: Orphanet rare diseases and associated genes

Associated genes (1):
- NUDT2 (nudix hydrolase 2): disease-causing germline mutation(s) (loss of function), PMID:38141063

Identifier: ORPHA:694937
Parent terms: is a Syndrome with corpus callosum agenesis/dysgenesis as a major feature; is a Multiple congenital anomalies/dysmorphic syndrome-intellectual disability; is a Rare hereditary neurologic disease with peripheral neuropathy; is a Genetic syndrome with corpus callosum agenesis/dysgenesis as a major feature; is a Genetic multiple congenital anomalies/dysmorphic syndrome-intellectual disability
